Organism: Homo sapiens
Source: ChEA3 tissue library, liver
Content: genes co-expressed with the factor in samples of this tissue

Co-expressed genes (300):
HJURP NUF2 DLGAP5 CKAP2L NCAPG KIFC1 NUSAP1 DEPDC1 TFDP1 KIF11 PLK4 ARHGAP11A HMMR CIP2A NSD2 CENPE KIF4A RRM2 KIF15 ASPM NDC80 SHCBP1 MKI67 KIF2C HMGB2
PRC1 CIT SGO2 CDK1 NCAPH KIF23 TPX2 FANCI KIF18A GTSE1 KIF14 CCNB2 SMC4 KIF20A CDCA8 POLQ CCNA2 TTK STIL BUB1 FBXO5 SMC2 CKAP2 EZH2 CENPI
TOP2A WDR76 BUB1B MCM7 RACGAP1 KNSTRN TMPO KNL1 NEK2 NCAPG2 CDCA2 PRR11 WDHD1 RUMY4 TICRR KIF24 ZWINT KIF20B CDCA4 RUMY2 DIAPH3 DNAJC9 CENPF LMNB1 MELK
CDC7 KNTC1 CCNF ORC1 ESCO2 SPC24 DTL DEK TRIM59 RBL1 CDC25A MCM4 CHEK1 BLM NCAPD3 DBF4 RAD51AP1 ANKLE1 GYPA CDCA5 ECT2 GYPE KLF1 TROAP CDC27
CKAP5 UBAC1 GYPB ARHGAP19 ERCC6L CCNB1 BIRC5 LYL1 RP11-381E24.1 KEL CDC45 GMPS DCLRE1B ICAM4 FEN1 E2F2 MCM5 TACC3 EXO1 POLA2 PARPBP C21orf58 CENPA TCF19 EPB42
HK1 SLC4A1 BORA TAL1 ADD2 CDT1 DNAJC6 BRIP1 CENPK PCNA VRK1 CDC25C SKA3 BRCA2 KIF18B ALAS2 RAD51 CPOX INCENP LIG1 AURKA MCM10 MYL4 MSH2 PPOX
TK1 MTFR2 FAM117A RP11-564D11.3 FECH PTTG1 NEIL3 ESPL1 CCP110 HELLS GINS3 DHX9 NCAPD2 RAD54L ABCB10 RHCE SEC22C HBA1 RRM1 ATAD2 MFHAS1 SPTB NUP205 CDCA3 ZWILCH
GYPC EIF5AP2 HASPIN CLSPN CCNE2 RFESD MCM6 RFWD3 TTF2 KMT5A GINS1 FHDC1 MARCHF3 SUPT16H DNA2 AC243687.1 RFC4 GINS2 TBC1D22B PLK1 SACK1D MIS18BP1 CEP85 MYBL2 ERMAP
OSBP2 MCM8 AUNIP LBR PHF19 BRCA1 H2AX FANCD2 ZGRF1 TRAK2 RFC3 NDC1 KCNH2 DSN1 FANCB HBG2 MCM2 LIN9 SPMAP2L TOPBP1 IL40 DNMT1 SLC25A37 EXOSC9 RHAG
CENPU SHISA7 SLC38A5 YOD1 E2F7 SPTA1 HTRA2 NEMP1 RUMY1 HLTF STK11 DDIAS PIF1 UROS SRSF1 UBA2 DSCC1 PRDX2 SSRP1 GPSM2 AMMECR1 HEMGN HBA2 EPB41 TSPAN32
MCM3 ANK1 BTRC NARF FIGNL1 ASF1B DEPDC1B CDKN2C USP1 SOFU1 RP11-575G13.2 CDC20 POLE2 RNF144A SEPTIN14P12 DHFRP1 USP32 FUBP1 ANAPC1 UROD RUMY3 PHOSPHO1 SPAG5 RIF1 PKMYT1
TAF4B NUP153 NT5DC4 MMS22L PPAT NUP93 LMO2 CNRIP1 HAUS6 CEP192 LDB1 ZNF8-ERVK3-1 SUV39H2 XPO1 RUNDC3A CTC-756D1.1 AC004381.6 CEP295 RFC5 CENPH STRIP2 YPEL4 CA8 KREMEN1 NFE2

Transcription factor: E2F8 (E2F transcription factor 8)
